# cortical microtubule

Organism: Homo sapiens
Source: Gene Ontology annotations
Aspect: cellular component
Evidence codes: IDA direct assay

Arrays of microtubules underlying and connected to the plasma membrane in the cortical cytosol.

Genes annotated directly (1):
- NUMA1 (nuclear mitotic apparatus protein 1): located in, IDA PMID:26765568

Further genes annotated to more specific terms (2):
CLASP2 PDE4DIP

Identifier: GO:0055028
Parent terms: is a cytoplasmic microtubule; part of cortical microtubule cytoskeleton
Child terms with annotated genes: cortical microtubule plus-end (2)
